# ZNF518B (zinc finger protein 518B)

Organism: Homo sapiens
Source: ChEA3 tissue library, retina
Content: genes co-expressed with the factor in samples of this tissue

Co-expressed genes (300):
ZNF148, PTAR1, MIER3, ZMYM2, LARP1B, SP4, CEP85L, MACO1, ZNF721, ZNF197, ZBTB44, RNF2, SMARCA5, AKT3, PHF3, FAM184A, TBL1XR1, TSLIG2, PIK3CA, RLF, RP11-213G2.3, RSBN1, IPMK, KRIT1, SENP6,
ZNF484, PPIL4, PMS1, LZIC, XRN1, ZNF214, ZNF654, RBBP4, ZNF644, PKN2, ZBTB41, N4BP2, JMY, ZBTB10, COP1, ZNF879, PCM1, KLHL28, ACVR2A, CNOT7, RB1CC1, ANKRD13C, THAP9, CAPN7, ZMYM5,
TTC21B, ERCC6L2, PPP4R2, MINDY3, SOS2, TTLL7, RPS6KC1, MPDZ, CHD1, PPP4R3B, WDFY3, RANBP2, BTAF1, NEK4, FBXO42, DENND4C, CNOT6L, RBAK, NR1D2, FUT4, AC125232.1, ARMC8, METTL14, LCOR, PARD3,
TMEM170B, ZNF518A, SKIL, DIP2B, RFX3, AFTPH, ZNF678, ANKRD26, REPS1, PGGT1B, PCF11, USPL1, LCORL, NFXL1, AFF4, EDEM3, SP3, RAD17, HLTF, PIBF1, IFT74, CEP350, ZFP37, KPNA1, REV1,
MAP4K3, CAND1, CUL5, SPAST, FZD3, CEP290, PPM1A, ZBTB18, RC3H2, MON2, PANK3, PDS5B, LCA5, C9orf72, TNPO1, MATR3, PRPF18, CUL3, PDIK1L, ZNF189, ETNK1, CAMSAP2, DENND1B, RC3H1, R3HCC1L,
EPB41L5, TRAPPC13, ARB2A, ARL5B, ALG10, EMSY, KLHL24, STRBP, CCNT2, KIAA1958, CENPC, ZNF510, PIKFYVE, INTS8, ZBTB11, RO60, RNGTT, PTPN4, BDP1, RBM27, AZIN1, HELQ, RBM12B, RAB11FIP2, ZDHHC21,
CREB1, BCLAF1, ZNF141, MAP3K4, MAP3K2, PIK3R4, HCFC2, ARMC2, STAG1, SMU1, STXBP5L, RMND5A, CEP70, ZNF138, MED23, MICU3, NAA35, MFSD8, LONRF1, USP47, TBCEL, TNKS, MSL2, NUP58, TGS1,
LATS1, GKAP1, OPA1, AUH, AASDH, SRPK2, PPIG, ZBED8L, CEP295, ATM, USP45, ARID4B, STAM2, C1QTNF3-AMACR, XPO4, VPS8, LMBRD2, UBE2D3, RSBN1L, ELF2, KDM5B, GUF1, OSGEPL1, TRAPPC11, ZCCHC7,
SNAPC3, NPAT, DCP2, USP34, RAB28, ZNF143, ATF2, ZBTB6, MATCAP2, RP4-777O23.3, ZNF184, PHF20L1, EPC2, WDR33, ZBTB43, ZNF10, BLTP3B, BRAF, PAPOLG, UBR5, ATF7IP, SNX13, CWC22, TOP2B, ARL5A,
ZNF250, CNTRL, ZFYVE16, SAMTOR, MED13L, TRAF6, DENND5A, HFM1, TADA1, SSBP2, ZUP1, PHIP, NSD3, KDM5A, ZMYM4, DDX6, KIF27, UBE2W, TXNDC16, SECISBP2, AC092835.2, ZNF292, SETX, DYRK2, TASOR,
LZTFL1, CASP8AP2, PARG, ERC2, ZNF502, ZNF25, SMAP1, ZFYVE9, CRY1, BIRC6, MTMR9, SIKE1, MEIS1, PPIEL, KCNA3, TMEM161B, SPAG16, MIA3, QTMAN, ZNF638, USP1, SCAF8, ZRANB1, COG3, CD207,
HSF2, NT5C3A, CASD1, FBXO30, FOXN2, TET1, SASS6, DCUN1D4, ATR, HMBOX1, CLHC1, PRKRA, FIGLA, FYTTD1, RAB33B, CHD7, DCUN1D1, VPS54, DCAF16, TOPORS, CDKN2AIP, ZSCAN12, FRYL, ADGRB3, DMXL1
